# ZNF584 (zinc finger protein 584)

Organism: Homo sapiens
Source: ChEA3 tissue library, adipose
Content: genes co-expressed with the factor in samples of this tissue

Co-expressed genes (300):
TIMM29, IFT56, PGAM5, XKR6, TTC9C, H4C15, NT5DC3, CA13, EDA2R, CREG2, RP11-61N20.3, PCDHGA10, KICS2, PTS, AIPL1, AC073065.3, SIM2, CCDC144CP, YWHAQP5, ST7L, NINL, SLC35E2A, RTEL1P1, GAREM1, GPR22,
EEF1A1P14, GAD2, SNX27, CES3, KPNB1, CNGB1, RP11-583F2.1, FOXL2NB, TVP23A, SYT5, KLHL8, ERVMER34-1, MED12L, TMPRSS3, BMPR1AP1, ATG10, LIPH, RALYL, LYRM4, RP11-503N18.5, PRLHR, SLC17A8, PCDHA5, CARMIL1, PPARA,
CAMK2B, GCNT4, STX1B, CACNG2, TLR10, RP11-617J18.1, WDR43, RP11-229P13.2, AMMECR1, TEX21P, ZNF678, FLYWCH2, PLCE1, COG7, SLC4A8, TFAP2C, THAP7, EPPK1, CYP1A2, ONECUT2, TKFC, CHIC2, SLC38A11, HSBP1L1, TMEM41A,
PYGO1, ACSL6, AHDC1, SLC1A6, PAX1, KCNJ2, FANK1, ZNHIT1, TRIM41, TRNT1, IL5RA, SLC35D1, AP000925.2, NRXN3, TMCO6, ZNF570, EFCAB3, PRRG3, AKIP1, PDE6B, SNX22, FBXO33, PAX6, SHC4, KLHL7,
LRRC69, GPR135, FAM110B, EXPH5, USP49, CYP4F3, BMPR1B, SRCIN1, PDZD7, REX1BD, VPS33A, MOGAT3, DLX6, LSM12, COMMD4, NDUFAF1, HS3ST2, KBTBD4, OSBPL6, AMER3, PXMP4, CCDC117, SKIDA1, CTD-2369P2.10, SRGAP1,
CPEB1, HPS5, RPS27L, APOBEC3D, CEP41, OCLN, RRP36, RP5-994D16.11, SMG1P7, PDK1, RPGRIP1L, SENP5, MRO, GINS4, WDR31, PAX5, SCN3B, MRPS23, NUDT6, ADH6, SH2D4A, AL513523.1, AL513523.2, AC073055.2, ANKS1B,
CTSLP2, OPA3, ARID3A, SYT14, HLCS, SLC16A1, BTBD7P1, RND2, HINFP, NPAS3, E2F3, SNAPC3, PUS1, TBX5, MMS22L, SLC35F1, RUNX3, NCALD, ATP5F1A, SLC3A1, FARP2, NPFFR1, HEPACAM, PITX1, EIF5A2,
LRRC4C, ASB15, CCDC18, EYA1, LIPG, ZNF568, ZDHHC2, CDH15, MRPL52, GEMIN6, SNRPD1, BUB1B, HACD3, MTMR9, CDH7, TGIF2, P2RX4, PDZD8, MMAB, GABBR2, EMC10, AP4S1, IPO9, LARS2, MYO9A,
RACGAP1, METTL2A, MTO1, RP11-480O10.2, FAM234B, AC000367.1, ZNF286B, SLC41A2, TOX4, INPP5F, APBA1, MARS2, MIMS1, CEP97, CNOT9, ABHD18, RDH11, KSR2, ZNF746, TNFRSF13C, PAQR7, RP11-350G24.2, TLCD1, TMEM134, KLHL15,
LIN7C, UGCG, DCTN5, ATP5MJ, LETM1, TBC1D7, BIRC5, GATB, BAG2, MGAT4C, DDX52, RSPH9, TTL, PYCR3, RPS7P4, B3GNT7, SAR1B, MAEA, TRIM59, ERCC4, CDKAL1, RBM23, AP5S1, TRUB2, PMPCA,
ME2, VAX2, CCNI2, RIPPLY3, FGD1, DSTYK, TBR1, ZNF426, CARS2, FCRLB, GPR157, SHOX2, TP53RK, ZNF100, FBXO10, Z97634.3, EGLN3, ZNF578, SLC2A6, RP11-334E6.2, CENPL, AP3B2, MTFP1, TTLL5, FRMD8,
SDC4, DDX31, HACD1, MEMO1, PDE10A, ALDH18A1, TMED3, YARS2, KAT7, AEN, KIAA1210, DDX49, CNTLN, LDB3, IBA57, CENPQ, HIVEP3, SHOX, ALS2, PRKAR2A, GCAT, DNAJC25, ECE2, UFSP1, MARVELD3
